cell volume homeostasis (GO:0006884)
Mus musculus, miEAA, GO Annotations indirect mature

microRNAs (50):
- mmu-miR-136-5p
- mmu-miR-344e-3p
- mmu-miR-546
- mmu-miR-7b-5p
- mmu-miR-466l-3p
- mmu-miR-410-3p
- mmu-miR-3969
- mmu-miR-3961
- mmu-miR-5133
- mmu-miR-3092-3p
- mmu-miR-324-3p
- mmu-miR-129-5p
- mmu-miR-466o-3p
- mmu-miR-1195
- mmu-miR-541-5p
- mmu-miR-151-3p
- mmu-miR-329-3p
- mmu-miR-15a-5p
- mmu-miR-466m-3p
- mmu-miR-3110-5p
- mmu-miR-1199-5p
- mmu-miR-1964-5p
- mmu-miR-466i-3p
- mmu-miR-5135
- mmu-miR-3105-5p
- mmu-miR-297c-5p
- mmu-miR-3089-5p
- mmu-miR-344d-3p
- mmu-miR-758-3p
- mmu-miR-466f-3p
- mmu-miR-3971
- mmu-miR-362-3p
- mmu-miR-3079-3p
- mmu-miR-568
- mmu-miR-703
- mmu-miR-24-3p
- mmu-miR-664-3p
- mmu-miR-297a-5p
- mmu-miR-298-5p
- mmu-miR-3470a
- mmu-miR-297b-5p
- mmu-miR-1896
- mmu-miR-9-5p
- mmu-miR-3471
- mmu-miR-139-5p
- mmu-miR-216b-5p
- mmu-miR-3097-5p
- mmu-miR-411-5p
- mmu-miR-5125
- mmu-miR-679-5p
